# 19341462-SuppTable2 (part 6 of 6)

Organism: Homo sapiens
Source: Enrichr library GeneSigDB
Set type: gene signatures transcribed from tables of published papers
Resource: https://pubmed.ncbi.nlm.nih.gov/22110038/

Genes, continued:
STPG2, STPG3, STPG4, STRA13, STRA6, STRA8, STRADA, STRADB, STRAP, STRBP, STRIP1, STRIP2, STRN, STRN3, STRN4, STS, STT3A, STT3B, STUB1, STUM, STX10, STX11, STX12, STX16, STX17,
STX18, STX19, STX1A, STX1B, STX2, STX3, STX5, STX6, STX7, STX8, STXBP1, STXBP2, STXBP3, STXBP4, STXBP5, STXBP6, STYK1, STYX, STYXL1, SUB1, SUCLA2, SUCLG1, SUCLG2, SUCNR1, SUCO,
SUDS3, SUFU, SUGCT, SUGP1, SUGP2, SUGT1, SULF1, SULF2, SULT1A1, SULT1A2, SULT1A4, SULT1B1, SULT1C2, SULT1C3, SULT1C4, SULT1E1, SULT2A1, SULT2B1, SULT4A1, SULT6B1, SUMF1, SUMF2, SUMO1, SUMO2, SUMO3,
SUMO4, SUN1, SUN2, SUN3, SUN5, SUOX, SUPT16H, SUPT20H, SUPT3H, SUPT4H1, SUPT5H, SUPT6H, SUPT7L, SUPV3L1, SURF1, SURF2, SURF4, SURF6, SUSD1, SUSD2, SUSD3, SUSD4, SUSD6, SUV39H1, SUV39H2,
SUZ12, SV2A, SV2B, SV2C, SVBP, SVIL, SVOP, SVOPL, SWAP70, SWSAP1, SWT1, SYAP1, SYBU, SYCE1, SYCP1, SYCP2, SYCP2L, SYCP3, SYDE1, SYF2, SYK, SYMPK, SYN1, SYN2, SYN3,
SYNC, SYNDIG1, SYNE1, SYNE2, SYNE3, SYNE4, SYNGAP1, SYNGR1, SYNGR2, SYNGR3, SYNGR4, SYNJ1, SYNJ2, SYNJ2BP, SYNM, SYNPO, SYNPO2, SYNPO2L, SYNPR, SYNRG, SYP, SYPL1, SYS1, SYT1, SYT10,
SYT11, SYT12, SYT13, SYT14, SYT15, SYT16, SYT17, SYT2, SYT4, SYT5, SYT6, SYT7, SYT8, SYT9, SYTL1, SYTL2, SYTL3, SYTL4, SYTL5, SYVN1, SZRD1, SZT2, TAAR1, TAAR2, TAAR5,
TAAR6, TAAR8, TAAR9, TAB1, TAB2, TAB3, TAC1, TAC4, TACC1, TACC2, TACC3, TACO1, TACR1, TACR2, TACR3, TACSTD2, TADA1, TADA2A, TADA3, TAF1, TAF10, TAF11, TAF12, TAF13, TAF15,
TAF1A, TAF1B, TAF1C, TAF1D, TAF2, TAF4, TAF5, TAF5L, TAF6, TAF6L, TAF7L, TAF8, TAF9, TAF9B, TAFA1, TAFA2, TAFA3, TAFA4, TAFA5, TAFAZZIN, TAGAP, TAGLN, TAGLN2, TAGLN3, TAL1,
TAL2, TALDO1, TAMALIN, TAMM41, TANC1, TANGO2, TANK, TAOK1, TAOK2, TAOK3, TAP1, TAP2, TAPBP, TAPBPL, TAPT1, TARBP1, TARBP2, TARDBP, TARS1, TARS2, TARS3, TAS1R1, TAS1R2, TAS2R1, TAS2R10,
TAS2R13, TAS2R14, TAS2R16, TAS2R19, TAS2R20, TAS2R3, TAS2R31, TAS2R38, TAS2R39, TAS2R4, TAS2R40, TAS2R41, TAS2R42, TAS2R5, TAS2R50, TAS2R60, TAS2R7, TAS2R8, TAS2R9, TASL, TASOR, TASP1, TAT, TATDN1, TATDN2,
TAX1BP1, TAX1BP3, TBATA, TBC1D1, TBC1D10A, TBC1D10B, TBC1D13, TBC1D14, TBC1D15, TBC1D16, TBC1D17, TBC1D19, TBC1D2, TBC1D20, TBC1D21, TBC1D22A, TBC1D22B, TBC1D23, TBC1D25, TBC1D29P, TBC1D2B, TBC1D31, TBC1D32, TBC1D3C, TBC1D4,
TBC1D5, TBC1D7, TBC1D8, TBC1D8B, TBC1D9, TBC1D9B, TBCA, TBCB, TBCC, TBCCD1, TBCD, TBCE, TBCEL, TBCK, TBK1, TBKBP1, TBL1X, TBL1XR1, TBL1Y, TBL2, TBL3, TBP, TBPL1, TBPL2, TBR1,
TBX1, TBX10, TBX15, TBX19, TBX2, TBX20, TBX21, TBX22, TBX3, TBX4, TBX5, TBX6, TBXA2R, TBXAS1, TBXT, TC2N, TCAF1, TCAF2, TCAIM, TCAP, TCEA1, TCEA2, TCEA3, TCEAL1, TCEAL2,
TCEAL3, TCEAL4, TCEAL5, TCEAL6, TCEAL7, TCEAL8, TCEAL9, TCEANC2, TCERG1, TCERG1L, TCF12, TCF15, TCF19, TCF20, TCF21, TCF23, TCF25, TCF3, TCF4, TCF7, TCF7L1, TCF7L2, TCFL5, TCHHL1, TCHP,
TCIM, TCIRG1, TCL1A, TCL6, TCN1, TCN2, TCOF1, TCP1, TCP11, TCP11L1, TCP11L2, TCTA, TCTN2, TCTN3, TDG, TDO2, TDP1, TDP2, TDRD1, TDRD10, TDRD3, TDRD5, TDRD6, TDRD7, TDRD9,
TDRKH, TDRP, TEAD1, TEAD2, TEAD3, TEAD4, TEC, TECPR1, TECPR2, TECR, TECRL, TECTA, TECTB, TEDC1, TEDC2, TEDDM1, TEF, TEFM, TEK, TEKT1, TEKT2, TEKT3, TEKT4, TEKT5, TEKTL1,
TELO2, TEN1, TENM1, TENT2, TENT4A, TENT4B, TENT5A, TENT5B, TENT5C, TENT5D, TEP1, TEPSIN, TERB1, TERB2, TERF1P3, TERF2, TERF2IP, TERT, TES, TESC, TESK1, TESK2, TESMIN, TET1, TET2,
TEX10, TEX101, TEX11, TEX12, TEX13A, TEX13B, TEX14, TEX15, TEX19, TEX2, TEX26, TEX261, TEX264, TEX28, TEX29, TEX30, TEX44, TEX47, TEX55, TEX56P, TEX9, TF, TFAM, TFAP2A, TFAP2B,
TFAP2C, TFAP2D, TFAP2E, TFAP4, TFB1M, TFB2M, TFCP2, TFCP2L1, TFDP1, TFDP2, TFDP3, TFE3, TFEB, TFEC, TFF1, TFF2, TFF3, TFG, TFIP11, TFPI, TFPI2, TFPT, TFR2, TFRC, TG,
TGDS, TGFA, TGFB1, TGFB1I1, TGFB2, TGFB3, TGFBI, TGFBR1, TGFBR2, TGFBR3, TGFBRAP1, TGIF1, TGIF2, TGIF2LX, TGM1, TGM2, TGM3, TGM4, TGM5, TGM6, TGM7, TGOLN2, TGS1, TH, THADA,
THAP1, THAP10, THAP11, THAP12, THAP2, THAP3, THAP4, THAP5, THAP6, THAP7, THAP8, THAP9, THBD, THBS1, THBS2, THBS3, THBS4, THEM4, THEM5, THEM6, THEMIS, THEMIS2, THG1L, THNSL1, THNSL2,
THOC1, THOC3, THOC5, THOC6, THOC7, THOP1, THPO, THRA, THRAP3, THRB, THRSP, THSD1, THSD4, THTPA, THUMPD1, THUMPD2, THUMPD3, THY1, THYN1, TIA1, TIAL1, TIAM1, TIAM2, TICAM1, TICRR,
TIE1, TIFA, TIGAR, TIGD2, TIGD3, TIGD4, TIGD5, TIGD6, TIGD7, TIGIT, TIMCC, TIMD4, TIMELESS, TIMM10, TIMM10B, TIMM13, TIMM17A, TIMM17B, TIMM21, TIMM22, TIMM23, TIMM29, TIMM44, TIMM50, TIMM8A,
TIMM8B, TIMM9, TIMMDC1, TIMP1, TIMP2, TIMP3, TIMP4, TINAG, TINAGL1, TINCR, TINF2, TIPARP, TIPE1, TIPE2, TIPE3, TIPIN, TIPRL, TIRAP, TJAP1, TJP1, TJP2, TJP3, TK1, TK2, TKFC,
TKT, TKTL1, TKTL2, TLCD1, TLCD3A, TLCD3B, TLCD4, TLCD5, TLDC2, TLE1, TLE2, TLE3, TLE4, TLE5, TLE6, TLK1, TLK2, TLL1, TLL2, TLN1, TLN2, TLNRD1, TLR1, TLR10, TLR2,
TLR3, TLR4, TLR5, TLR6, TLR7, TLR8, TLX1, TLX2, TLX3, TM2D1, TM2D2, TM2D3, TM4SF1, TM4SF18, TM4SF19, TM4SF20, TM4SF4, TM4SF5, TM6SF1, TM6SF2, TM7SF2, TM7SF3, TM9SF1, TM9SF2, TM9SF3,
TM9SF4, TMA16, TMA7, TMBIM1, TMBIM4, TMBIM6, TMC1, TMC2, TMC4, TMC5, TMC6, TMC7, TMC8, TMCC1, TMCC2, TMCC3, TMCO1, TMCO2, TMCO4, TMCO5A, TMED1, TMED10, TMED2, TMED3, TMED4,
TMED5, TMED6, TMED7, TMED8, TMED9, TMEFF2, TMEM100, TMEM101, TMEM102, TMEM105, TMEM106A, TMEM106B, TMEM106C, TMEM107, TMEM108, TMEM109, TMEM11, TMEM116, TMEM117, TMEM119, TMEM120A, TMEM121, TMEM121B, TMEM123, TMEM125,
TMEM126A, TMEM126B, TMEM127, TMEM128, TMEM129, TMEM130, TMEM131L, TMEM132B, TMEM132D, TMEM132E, TMEM132E-DT, TMEM134, TMEM135, TMEM138, TMEM139, TMEM140, TMEM141, TMEM143, TMEM144, TMEM145, TMEM147, TMEM14A, TMEM14B, TMEM14C, TMEM150A,
TMEM151A, TMEM154, TMEM156, TMEM160, TMEM161A, TMEM161B, TMEM163, TMEM164, TMEM165, TMEM167A, TMEM167B, TMEM168, TMEM169, TMEM17, TMEM170A, TMEM171, TMEM174, TMEM175, TMEM176A, TMEM177, TMEM178A, TMEM179, TMEM179B, TMEM18, TMEM182,
TMEM183A, TMEM184A, TMEM184B, TMEM184C, TMEM185A, TMEM186, TMEM187, TMEM190, TMEM192, TMEM196, TMEM198, TMEM200A, TMEM200B, TMEM201, TMEM203, TMEM204, TMEM205, TMEM207, TMEM208, TMEM209, TMEM214, TMEM215, TMEM216, TMEM217, TMEM219,
TMEM220, TMEM221, TMEM222, TMEM225, TMEM229B, TMEM230, TMEM234, TMEM237, TMEM242, TMEM243, TMEM244, TMEM245, TMEM248, TMEM25, TMEM252, TMEM254, TMEM255A, TMEM255B, TMEM258, TMEM259, TMEM26, TMEM260, TMEM263, TMEM266, TMEM267,
TMEM268, TMEM270, TMEM31, TMEM33, TMEM35A, TMEM37, TMEM38A, TMEM38B, TMEM39A, TMEM39B, TMEM40, TMEM41A, TMEM41B, TMEM42, TMEM43, TMEM44, TMEM45A, TMEM45B, TMEM47, TMEM50A, TMEM50B, TMEM51, TMEM51-AS1, TMEM52, TMEM52B,
TMEM53, TMEM54, TMEM59, TMEM59L, TMEM60, TMEM61, TMEM62, TMEM63A, TMEM63B, TMEM63C, TMEM64, TMEM65, TMEM67, TMEM68, TMEM69, TMEM70, TMEM71, TMEM74, TMEM74B, TMEM79, TMEM80, TMEM81, TMEM82, TMEM86A, TMEM86B,
TMEM87A, TMEM87B, TMEM88, TMEM89, TMEM8B, TMEM9, TMEM91, TMEM92, TMEM94, TMEM95, TMEM97, TMEM98, TMEM9B, TMF1, TMIE, TMIGD1, TMIGD2, TMLHE, TMOD1, TMOD2, TMOD3, TMOD4, TMPO, TMPRSS11A, TMPRSS11B,
TMPRSS11D, TMPRSS11E, TMPRSS11F, TMPRSS12, TMPRSS13, TMPRSS15, TMPRSS2, TMPRSS3, TMPRSS4, TMPRSS5, TMPRSS6, TMPRSS9, TMSB10, TMSB15A, TMSB15B, TMSB4X, TMSB4Y, TMT1A, TMT1B, TMTC1, TMTC2, TMTC3, TMTC4, TMUB1, TMUB2,
TMX1, TMX3, TMX4, TNC, TNF, TNFAIP1, TNFAIP2, TNFAIP3, TNFAIP6, TNFAIP8, TNFRSF10A, TNFRSF10B, TNFRSF10C, TNFRSF10D, TNFRSF11A, TNFRSF11B, TNFRSF12A, TNFRSF13C, TNFRSF14, TNFRSF17, TNFRSF18, TNFRSF19, TNFRSF1A, TNFRSF1B, TNFRSF21,
TNFRSF4, TNFRSF8, TNFRSF9, TNFSF10, TNFSF11, TNFSF12, TNFSF13, TNFSF13B, TNFSF14, TNFSF15, TNFSF18, TNFSF4, TNFSF8, TNFSF9, TNIK, TNIP1, TNIP2, TNIP3, TNK1, TNK2, TNKS, TNKS2, TNMD, TNN, TNNC1,
TNNC2, TNNI1, TNNI2, TNNI3, TNNI3K, TNNT1, TNNT2, TNNT3, TNP1, TNP2, TNPO1, TNPO2, TNPO3, TNR, TNRC6A, TNRC6B, TNS1, TNS2, TNS3, TNS4, TNXB, TOB1, TOB2, TOE1, TOGARAM1,
TOGARAM2, TOLLIP, TOM1, TOM1L1, TOM1L2, TOMM20, TOMM20L, TOMM22, TOMM34, TOMM40, TOMM40L, TOMM7, TOMM70, TONSL, TOP1, TOP1MT, TOP2A, TOP2B, TOP3A, TOP3B, TOP6BL, TOPBP1, TOPORS, TOR1AIP1, TOR1AIP2,
TOR1B, TOR2A, TOR3A, TOR4A, TOX, TOX4, TP53, TP53AIP1, TP53BP1, TP53BP2, TP53I11, TP53I13, TP53I3, TP53INP1, TP53INP2, TP53RK, TP53TG1, TP53TG3, TP53TG3B, TP53TG5, TP63, TP73, TPBG, TPCN1, TPCN2,
TPD52, TPD52L1, TPD52L2, TPD52L3, TPGS1, TPGS2, TPH1, TPH2, TPI1, TPK1, TPM1, TPM2, TPM3, TPM4, TPMT, TPO, TPP1, TPP2, TPPP, TPPP2, TPPP3, TPR, TPRA1, TPRG1, TPRG1L,
TPRKB, TPRN, TPRX1, TPSAB1, TPSD1, TPSG1, TPST1, TPST2, TPT1, TPTE, TPTE2, TPX2, TRA2A, TRA2B, TRABD, TRADD, TRAF1, TRAF2, TRAF3, TRAF3IP2, TRAF3IP3, TRAF4, TRAF5, TRAF6, TRAF7,
TRAFD1, TRAIP, TRAK1, TRAK2, TRAM1, TRAM1L1, TRAM2, TRAP1, TRAPPC1, TRAPPC10, TRAPPC11, TRAPPC12, TRAPPC13, TRAPPC14, TRAPPC2, TRAPPC2L, TRAPPC3, TRAPPC4, TRAPPC6A, TRAPPC6B, TRAPPC8, TRAPPC9, TRARG1, TRAT1, TRDMT1,
TRDN, TREH, TREM1, TREM2, TREML1, TREML2, TREML4, TRERF1, TREX2, TRGC1, TRH, TRHDE, TRHR, TRIAP1, TRIB1, TRIB2, TRIB3, TRIM10, TRIM11, TRIM13, TRIM14, TRIM15, TRIM16L, TRIM17, TRIM2,
TRIM21, TRIM22, TRIM23, TRIM24, TRIM25, TRIM26, TRIM27, TRIM28, TRIM29, TRIM3, TRIM31, TRIM32, TRIM33, TRIM35, TRIM36, TRIM37, TRIM38, TRIM39, TRIM4, TRIM40, TRIM41, TRIM42, TRIM43, TRIM44, TRIM45,
TRIM46, TRIM47, TRIM48, TRIM49, TRIM5, TRIM50, TRIM51, TRIM52, TRIM54, TRIM55, TRIM56, TRIM58, TRIM6, TRIM6-TRIM34, TRIM60, TRIM61, TRIM62, TRIM63, TRIM65, TRIM67, TRIM68, TRIM69, TRIM7, TRIM72, TRIM73,
TRIM8, TRIM9, TRIML1, TRIML2, TRIO, TRIOBP, TRIP10, TRIP11, TRIP12, TRIP13, TRIP4, TRIP6, TRIR, TRIT1, TRMO, TRMT1, TRMT10A, TRMT10B, TRMT10C, TRMT11, TRMT112, TRMT13, TRMT1L, TRMT2A, TRMT2B,
TRMT44, TRMT5, TRMT6, TRMT61A, TRMT61B, TRMT9B, TRNAU1AP, TRNP1, TRNT1, TRO, TROAP, TRPA1, TRPC1, TRPC3, TRPC4, TRPC4AP, TRPC5, TRPC6, TRPC7, TRPM1, TRPM3, TRPM4, TRPM5, TRPM6, TRPM7,
TRPM8, TRPS1, TRPT1, TRPV1, TRPV2, TRPV3, TRPV4, TRPV5, TRPV6, TRRAP, TRUB1, TRUB2, TSACC, TSBP1, TSC1, TSC2, TSC22D1, TSC22D2, TSC22D3, TSC22D4, TSEN15, TSEN2, TSEN34, TSEN54, TSFM,
TSG101, TSGA10, TSGA10IP, TSHB, TSHR, TSHZ1, TSHZ2, TSHZ3, TSKS, TSKU, TSLIG1, TSLIG2, TSLIG3A, TSLIG3B, TSLIG3C, TSLP, TSN, TSNARE1, TSNAX, TSNAXIP1, TSPAN1, TSPAN10, TSPAN12, TSPAN13, TSPAN14,
TSPAN15, TSPAN16, TSPAN17, TSPAN18, TSPAN2, TSPAN3, TSPAN31, TSPAN32, TSPAN33, TSPAN4, TSPAN5, TSPAN6, TSPAN7, TSPAN8, TSPAN9, TSPEAR, TSPEAR-AS1, TSPO, TSPO2, TSPOAP1, TSPY1, TSPY3, TSPYL1, TSPYL2, TSPYL5,
TSPYL6, TSR1, TSR2, TSR3, TSSC4, TSSK1B, TSSK3, TSSK4, TSSK6, TST, TSTD2, TTBK1, TTBK2, TTC1, TTC12, TTC13, TTC14, TTC16, TTC17, TTC19, TTC21A, TTC21B, TTC23, TTC23L, TTC27,
TTC29, TTC3, TTC31, TTC32, TTC33, TTC38, TTC39B, TTC39C, TTC4, TTC5, TTC7A, TTC7B, TTC8, TTC9B, TTC9C, TTF1, TTF2, TTI1, TTI2, TTK, TTL, TTLL10, TTLL11, TTLL12, TTLL13,
TTLL2, TTLL3, TTLL4, TTLL5, TTLL6, TTLL7, TTLL9, TTN, TTPA, TTPAL, TTR, TTYH1, TTYH2, TTYH3, TUB, TUBA1A, TUBA1B, TUBA1C, TUBA3C, TUBA3D, TUBA4A, TUBA8, TUBAL3, TUBB, TUBB1,
TUBB2B, TUBB3, TUBB4A, TUBB4B, TUBB6, TUBD1, TUBE1, TUBG1, TUBG2, TUBGCP2, TUBGCP3, TUBGCP4, TUBGCP5, TUBGCP6, TUFM, TUFT1, TULP1, TULP2, TULP3, TULP4, TUSC1, TUSC2, TUSC3, TUT1, TUT4,
TUT7, TVP23B, TWF1, TWIST1, TWNK, TWSG1, TXK, TXLNA, TXLNB, TXLNG, TXLNGY, TXN, TXN2, TXNDC11, TXNDC12, TXNDC15, TXNDC16, TXNDC17, TXNDC2, TXNDC8, TXNDC9, TXNIP, TXNL1, TXNL4A, TXNL4B,
TXNRD1, TXNRD2, TYK2, TYMP, TYMS, TYMSOS, TYR, TYRO3, TYROBP, TYRP1, TYSND1, TYW1, TYW2, TYW3, TYW5, U2AF1, U2AF1L4, U2AF2, U47924.1, U66059.56, UACA, UAP1, UAP1L1, UBA1, UBA2,
UBA3, UBA5, UBA52, UBA6, UBA7, UBAC1, UBAC2, UBALD1, UBALD2, UBAP1, UBAP2, UBAP2L, UBASH3A, UBASH3B, UBB, UBD, UBE2A, UBE2B, UBE2C, UBE2D1, UBE2D2, UBE2D3, UBE2D4, UBE2E1, UBE2E2,
UBE2E3, UBE2F, UBE2G1, UBE2G2, UBE2H, UBE2I, UBE2J1, UBE2J2, UBE2K, UBE2L3, UBE2L6, UBE2M, UBE2N, UBE2NL, UBE2O, UBE2Q1, UBE2Q2, UBE2Q2P1, UBE2R2, UBE2S, UBE2T, UBE2U, UBE2V1, UBE2V2, UBE2W,
UBE2Z, UBE3A, UBE3B, UBE3C, UBE3D, UBE4A, UBE4B, UBFD1, UBIAD1, UBL3, UBL4A, UBL4B, UBL5, UBL7, UBLCP1, UBN1, UBOX5, UBP1, UBQLN1, UBQLN2, UBQLN3, UBQLN4, UBR1, UBR2, UBR3,
UBR4, UBR5, UBR7, UBTD1, UBTD2, UBTF, UBXN1, UBXN10, UBXN11, UBXN2A, UBXN4, UBXN6, UBXN8, UCHL1, UCHL3, UCHL5, UCK1, UCK2, UCKL1, UCMA, UCN, UCN2, UCN3, UCP1, UCP2,
UCP3, UEVLD, UFC1, UFD1, UFL1, UFM1, UFSP1, UFSP2, UGCG, UGDH, UGGT1, UGGT2, UGP2, UGT1A6, UGT2A1, UGT2A3, UGT2B10, UGT2B15, UGT2B17, UGT2B28, UGT2B4, UGT2B7, UGT3A1, UGT3A2, UGT8,
UHMK1, UHRF1, UHRF2, UIMC1, ULBP1, ULBP2, ULBP3, ULK1, ULK2, ULK3, UMOD, UMODL1, UMODL1-AS1, UMPS, UNC119, UNC13B, UNC13D, UNC45A, UNC45B, UNC50, UNC5A, UNC5B, UNC5C, UNC5CL, UNC5D,
UNC79, UNC80, UNC93A, UNC93B1, UNG, UNKL, UPB1, UPF1, UPF2, UPF3A, UPF3B, UPK1A, UPK1B, UPK2, UPK3A, UPK3B, UPP1, UPP2, UPRT, UQCC1, UQCC2, UQCC4, UQCR10, UQCR11, UQCRB,
UQCRC1, UQCRC2, UQCRFS1, UQCRH, UQCRQ, URB2, URGCP, URI1, URM1, UROC1, UROD, UROS, USB1, USE1, USF1, USF2, USF3, USH1C, USH1G, USH2A, USHBP1, USO1, USP1, USP10, USP11,
USP12, USP13, USP14, USP15, USP16, USP17L2, USP18, USP19, USP2, USP20, USP21, USP25, USP26, USP28, USP29, USP3, USP30, USP31, USP32, USP33, USP34, USP36, USP37, USP38, USP39,
USP4, USP40, USP44, USP46, USP47, USP48, USP49, USP5, USP50, USP53, USP54, USP6, USP7, USP8, USP9X, USP9Y, USPL1, UST, UTF1, UTP11, UTP14A, UTP14C, UTP15, UTP18, UTP20,
UTP23, UTP25, UTP3, UTP4, UTP6, UTRN, UTS2, UTS2B, UTS2R, UTY, UVRAG, UVSSA, UXS1, UXT, VAC14, VAMP1, VAMP2, VAMP3, VAMP4, VAMP7, VAMP8, VANGL1, VANGL2, VAPA, VAPB,
VARS1, VARS2, VASH1, VASH2, VASN, VASP, VAT1, VAT1L, VAV1, VAV2, VAV3, VAX1, VAX2, VBP1, VCAM1, VCAN, VCF1, VCF2, VCL, VCP, VCPIP1, VCPKMT, VCX, VCX2, VCX3B,
VCY, VDAC1P2, VDAC2, VDAC3, VDR, VEGFA, VEGFB, VEGFC, VEGFD, VENTX, VEPH1, VEZF1, VEZT, VGF, VGLL1, VGLL2, VGLL3, VGLL4, VHL, VHLL, VIL1, VILL, VIM, VIP, VIPAS39,
VIPR1, VIPR2, VIRMA, VIT, VKORC1, VKORC1L1, VLDLR, VMA12, VMA21, VMA22, VMAC, VMO1, VMP1, VN1R10P, VN1R2, VN1R4, VN1R5, VNN1, VNN2, VNN3P, VOPP1, VPREB1, VPREB3, VPS11, VPS13A,
VPS13B, VPS13C, VPS13D, VPS16, VPS18, VPS25, VPS26A, VPS26B, VPS26C, VPS28, VPS29, VPS33A, VPS33B, VPS35, VPS35L, VPS36, VPS37A, VPS37B, VPS37C, VPS39, VPS41, VPS45, VPS4A, VPS4B, VPS50,
VPS51, VPS52, VPS53, VPS54, VPS72, VPS8, VPS9D1, VRK1, VRK2, VRK3, VRTN, VSIG1, VSIG10, VSIG2, VSIG4, VSIG8, VSNL1, VSTM1, VSTM2A, VSTM2L, VSTM4, VSX1, VSX2, VTA1, VTCN1,
VTI1A, VTI1B, VTN, VWA1, VWA2, VWA3B, VWA5A, VWA5B1, VWA7, VWA8, VWC2, VWCE, VWF, VXN, WAC, WAPL, WARS1, WAS, WASF1, WASF2, WASF3, WASH2P, WASHC2C, WASHC3, WASHC4,
WASHC5, WASL, WBP1, WBP11, WBP1L, WBP2, WBP2NL, WBP4, WDCP, WDFY1, WDFY2, WDFY3, WDHD1, WDPCP, WDR1, WDR11, WDR12, WDR13, WDR17, WDR18, WDR19, WDR20, WDR24, WDR25, WDR26,
WDR27, WDR3, WDR33, WDR35, WDR36, WDR37, WDR4, WDR41, WDR44, WDR45, WDR45B, WDR46, WDR47, WDR48, WDR49, WDR5, WDR53, WDR54, WDR55, WDR59, WDR5B, WDR6, WDR62, WDR64, WDR7,
WDR70, WDR72, WDR73, WDR74, WDR75, WDR76, WDR77, WDR81, WDR82, WDR83, WDR83OS, WDR86, WDR88, WDR89, WDR90, WDR91, WDR93, WDSUB1, WDTC1, WEE1, WFDC1, WFDC10A, WFDC10B, WFDC11, WFDC12,
WFDC13, WFDC2, WFDC3, WFDC5, WFDC6, WFDC8, WFDC9, WFIKKN1, WFIKKN2, WFS1, WHR1, WHRN, WIF1, WIPF1, WIPF2, WIPI1, WLS, WNK1, WNK2, WNK3, WNK4, WNT1, WNT10A, WNT10B, WNT11,
WNT16, WNT2, WNT2B, WNT3, WNT3A, WNT4, WNT5A, WNT5B, WNT6, WNT7A, WNT7B, WNT8A, WNT8B, WNT9A, WNT9B, WRAP53, WRAP73, WRN, WRNIP1, WSB1, WSB2, WSCD1, WSCD2, WT1, WT1-AS,
WTAP, WWC1, WWC2, WWC3, WWOX, WWP1, WWP2, WWTR1, XAB2, XAF1, XAGE1B, XAGE2, XAGE3, XAGE5, XBP1, XCL1, XCL2, XCR1, XDH, XG, XIAP, XIRP1, XIRP2, XK, XKR3,
XKR4, XKR5, XKR6, XKR7, XKR8, XKR9, XKRX, XPA, XPC, XPNPEP1, XPNPEP2, XPNPEP3, XPO1, XPO4, XPO5, XPO6, XPO7, XPOT, XPR1, XRCC1, XRCC2, XRCC3, XRCC4, XRCC5, XRCC6,
XRN1, XRN2, XXBAC-B33L19.3, XXYAC-YRM2039.2, XXYLT1, XYLB, XYLT1, XYLT2, YAP1, YARS1, YARS2, YBEY, YBX1, YBX2, YBX3, YDJC, YEATS2, YEATS4, YES1, YIF1A, YIF1B, YIPF1, YIPF2, YIPF3, YIPF4,
YIPF5, YIPF6, YIPF7, YJEFN3, YJU2, YJU2B, YKT6, YME1L1, YOD1, YPEL1, YPEL2, YPEL3, YPEL4, YPEL5, YRDC, YTHDC1, YTHDC2, YTHDF1, YTHDF2, YTHDF3, YWHAB, YWHAE, YWHAG, YWHAH, YWHAQ,
YWHAZ, YY1, YY1AP1, ZACN, ZAN, ZAP70, ZAR1, ZBBX, ZBED2, ZBED3, ZBED4, ZBED5, ZBED8, ZBED8L, ZBP1, ZBTB1, ZBTB10, ZBTB11, ZBTB12, ZBTB14, ZBTB16, ZBTB17, ZBTB18, ZBTB2, ZBTB20,
ZBTB21, ZBTB22, ZBTB24, ZBTB25, ZBTB26, ZBTB3, ZBTB32, ZBTB33, ZBTB37, ZBTB39, ZBTB4, ZBTB40, ZBTB41, ZBTB43, ZBTB44, ZBTB45, ZBTB46, ZBTB47, ZBTB49, ZBTB5, ZBTB6, ZBTB7A, ZBTB7B, ZBTB8A, ZC2HC1A,
ZC2HC1C, ZC3H10, ZC3H11A, ZC3H11D, ZC3H12A, ZC3H12B, ZC3H13, ZC3H14, ZC3H15, ZC3H18, ZC3H3, ZC3H6, ZC3H7A, ZC3H7B, ZC3H8, ZC3HAV1, ZC3HAV1L, ZC3HC1, ZC4H2, ZCCHC10, ZCCHC12, ZCCHC13, ZCCHC14, ZCCHC17, ZCCHC2,
ZCCHC24, ZCCHC3, ZCCHC7, ZCCHC8, ZCCHC9, ZCRB1, ZCWPW1, ZDHHC11, ZDHHC12, ZDHHC13, ZDHHC14, ZDHHC15, ZDHHC16, ZDHHC17, ZDHHC18, ZDHHC19, ZDHHC2, ZDHHC20, ZDHHC21, ZDHHC22, ZDHHC23, ZDHHC24, ZDHHC3, ZDHHC4, ZDHHC5,
ZDHHC6, ZDHHC7, ZDHHC8, ZDHHC8BP, ZDHHC9, ZEB1, ZEB2, ZER1, ZFAND1, ZFAND2A, ZFAND3, ZFAND4, ZFAND5, ZFAND6, ZFAT, ZFC3H1, ZFHX3, ZFHX4, ZFP1, ZFP14, ZFP2, ZFP28, ZFP3, ZFP30, ZFP36,
ZFP36L1, ZFP37, ZFP41, ZFP42, ZFP64, ZFP69, ZFP69B, ZFP90, ZFP91, ZFPL1, ZFPM1, ZFPM2, ZFR, ZFTRAF1, ZFX, ZFY, ZFYVE1, ZFYVE16, ZFYVE19, ZFYVE21, ZFYVE26, ZFYVE27, ZFYVE28, ZFYVE9, ZG16,
ZG16B, ZGPAT, ZGRF1, ZHX1, ZHX2, ZHX3, ZIC1, ZIC2, ZIC3, ZIC4, ZIC5, ZIK1, ZIM2, ZIM3, ZKSCAN1, ZKSCAN2, ZKSCAN3, ZKSCAN4, ZKSCAN5, ZKSCAN7, ZKSCAN8, ZMAT1, ZMAT2, ZMAT3, ZMAT4,
ZMAT5, ZMIZ1, ZMIZ2, ZMPSTE24, ZMYM1, ZMYM2, ZMYM3, ZMYM4, ZMYM5, ZMYM6, ZMYND10, ZMYND11, ZMYND12, ZMYND15, ZMYND19, ZMYND8, ZNF10, ZNF100, ZNF101, ZNF106, ZNF107, ZNF112, ZNF114, ZNF117, ZNF12,
ZNF121, ZNF124, ZNF132, ZNF133, ZNF134, ZNF135, ZNF136, ZNF137P, ZNF138, ZNF14, ZNF140, ZNF141, ZNF143, ZNF146, ZNF148, ZNF154, ZNF157, ZNF16, ZNF160, ZNF165, ZNF169, ZNF17, ZNF174, ZNF175, ZNF177,
ZNF18, ZNF180, ZNF181, ZNF182, ZNF184, ZNF185, ZNF189, ZNF19, ZNF195, ZNF197, ZNF2, ZNF20, ZNF200, ZNF202, ZNF207, ZNF211, ZNF212, ZNF213, ZNF214, ZNF215, ZNF217, ZNF219, ZNF22, ZNF222, ZNF223,
ZNF224, ZNF226, ZNF227, ZNF229, ZNF23, ZNF232, ZNF233, ZNF234, ZNF235, ZNF236, ZNF239, ZNF24, ZNF248, ZNF25, ZNF250, ZNF256, ZNF257, ZNF26, ZNF263, ZNF264, ZNF266, ZNF271P, ZNF273, ZNF274, ZNF276,
ZNF277, ZNF28, ZNF280A, ZNF280B, ZNF280C, ZNF281, ZNF282, ZNF283, ZNF285, ZNF285CP, ZNF286A, ZNF287, ZNF296, ZNF3, ZNF30, ZNF300, ZNF302, ZNF304, ZNF311, ZNF317, ZNF319, ZNF32, ZNF320, ZNF322, ZNF324,
ZNF324B, ZNF326, ZNF329, ZNF331, ZNF333, ZNF334, ZNF335, ZNF337, ZNF33A, ZNF33B, ZNF34, ZNF341, ZNF343, ZNF346, ZNF347, ZNF35, ZNF354A, ZNF354B, ZNF358, ZNF362, ZNF365, ZNF366, ZNF367, ZNF37A, ZNF382,
ZNF383, ZNF384, ZNF385A, ZNF385B, ZNF385D, ZNF394, ZNF395, ZNF396, ZNF397, ZNF398, ZNF404, ZNF407, ZNF408, ZNF41, ZNF410, ZNF414, ZNF415, ZNF416, ZNF417, ZNF418, ZNF419, ZNF420, ZNF423, ZNF425, ZNF426,
ZNF428, ZNF429, ZNF43, ZNF430, ZNF431, ZNF432, ZNF433, ZNF436, ZNF436-AS1, ZNF438, ZNF439, ZNF44, ZNF440, ZNF441, ZNF442, ZNF443, ZNF444, ZNF445, ZNF446, ZNF449, ZNF45, ZNF451, ZNF454, ZNF460, ZNF461,
ZNF462, ZNF467, ZNF468, ZNF470, ZNF471, ZNF473, ZNF474, ZNF48, ZNF480, ZNF483, ZNF484, ZNF485, ZNF488, ZNF490, ZNF491, ZNF493, ZNF496, ZNF497, ZNF500, ZNF501, ZNF502, ZNF503, ZNF506, ZNF507, ZNF510,
ZNF511, ZNF512B, ZNF513, ZNF514, ZNF517, ZNF518A, ZNF518B, ZNF519, ZNF521, ZNF524, ZNF526, ZNF528, ZNF529, ZNF530, ZNF532, ZNF536, ZNF540, ZNF541, ZNF543, ZNF544, ZNF546, ZNF547, ZNF548, ZNF549, ZNF550,
ZNF552, ZNF554, ZNF555, ZNF556, ZNF557, ZNF558, ZNF559, ZNF560, ZNF561, ZNF562, ZNF563, ZNF565, ZNF566, ZNF567, ZNF568, ZNF569, ZNF57, ZNF570, ZNF571, ZNF572, ZNF573, ZNF574, ZNF575, ZNF576, ZNF577,
ZNF578, ZNF580, ZNF582, ZNF583, ZNF584, ZNF585A, ZNF586, ZNF587, ZNF589, ZNF592, ZNF593, ZNF595, ZNF596, ZNF597, ZNF598, ZNF599, ZNF600, ZNF605, ZNF606, ZNF607, ZNF608, ZNF609, ZNF610, ZNF611, ZNF613,
ZNF614, ZNF616, ZNF618, ZNF619, ZNF620, ZNF621, ZNF622, ZNF624, ZNF626, ZNF627, ZNF628, ZNF638, ZNF639, ZNF641, ZNF644, ZNF646, ZNF648, ZNF649, ZNF652, ZNF653, ZNF654, ZNF655, ZNF658B, ZNF660, ZNF662,
ZNF664, ZNF665, ZNF667, ZNF668, ZNF669, ZNF670, ZNF671, ZNF672, ZNF675, ZNF676, ZNF677, ZNF678, ZNF679, ZNF680, ZNF681, ZNF682, ZNF683, ZNF684, ZNF687, ZNF689, ZNF69, ZNF691, ZNF692, ZNF695, ZNF696,
ZNF7, ZNF70, ZNF700, ZNF701, ZNF703, ZNF704, ZNF705A, ZNF706, ZNF707, ZNF708, ZNF71, ZNF710, ZNF711, ZNF713, ZNF714, ZNF721, ZNF730, ZNF74, ZNF740, ZNF746, ZNF747, ZNF749, ZNF750, ZNF75A, ZNF75D,
ZNF76, ZNF761, ZNF763, ZNF764, ZNF766, ZNF767P, ZNF768, ZNF77, ZNF770, ZNF771, ZNF772, ZNF773, ZNF774, ZNF776, ZNF777, ZNF778, ZNF780A, ZNF780B, ZNF781, ZNF782, ZNF784, ZNF785, ZNF787, ZNF789, ZNF79,
ZNF790, ZNF791, ZNF792, ZNF793, ZNF799, ZNF8, ZNF80, ZNF800, ZNF804A, ZNF804B, ZNF805, ZNF81, ZNF813, ZNF816, ZNF821, ZNF827, ZNF83, ZNF830, ZNF835, ZNF839, ZNF84, ZNF85, ZNF875, ZNF90, ZNF91,
ZNF92, ZNFX1, ZNG1B, ZNG1C, ZNHIT1, ZNHIT3, ZNHIT6, ZNRD2, ZNRF1, ZNRF2, ZNRF4, ZP1, ZP2, ZP3, ZP4, ZPBP, ZPBP2, ZPLD1, ZPR1, ZRANB1, ZRANB2, ZRANB3, ZRSR2, ZSCAN1, ZSCAN10,
ZSCAN12, ZSCAN16, ZSCAN18, ZSCAN2, ZSCAN20, ZSCAN21, ZSCAN22, ZSCAN25, ZSCAN29, ZSCAN31, ZSCAN32, ZSCAN4, ZSCAN5A, ZSCAN9, ZSWIM1, ZSWIM2, ZSWIM3, ZSWIM4, ZSWIM8, ZSWIM9, ZUP1, ZW10, ZWILCH, ZWINT, ZXDB,
ZXDC, ZYG11A, ZYG11B, ZYX, ZZEF1, ZZZ3

Study: PMID:19341462
